Relations of Homo sapiens PRELP in MSigDB transcription factor motif sets, through Pathway Commons

PRELP has its expression controlled by CEBPA; FOXA1; MAZ; MYOD1; NF1; PAX4; SRF; TCF3; TFCP2.